GO term: carbohydrate derivative metabolic process
Species: Arabidopsis thaliana
Database: Gene Ontology annotations
Description: The chemical reactions and pathways involving carbohydrate derivative.
Identifier: GO:1901135
Synonyms: carbohydrate derivative metabolism
Parent terms: is a metabolic process
Child terms with annotated genes: fructose 6-phosphate metabolic process (10); fructose 2,6-bisphosphate metabolic process (1); aminoglycan metabolic process (26); amino sugar metabolic process (46); pentose-phosphate shunt, oxidative branch (15); glycoprotein metabolic process (142); nucleoside metabolic process (44); nucleotide-sugar metabolic process (53); 2'-deoxyribonucleotide metabolic process (13); glycoside metabolic process (6); glyceraldehyde-3-phosphate metabolic process (18); ribose phosphate metabolic process (182); glucosinolate metabolic process (112); fructose 1,6-bisphosphate metabolic process (10); beta-D-galactose catabolic process via UDP-galactose, Leloir pathway (4); glucose 6-phosphate metabolic process (35); alditol phosphate metabolic process (7); carbohydrate derivative catabolic process (147); carbohydrate derivative biosynthetic process (403); lipooligosaccharide metabolic process (10); liposaccharide metabolic process (63); amylopectin metabolic process (8)
Aspect: biological process
Further genes annotated only to more specific terms: 677
Evidence codes: IDA direct assay; IEA electronic annotation

Genes annotated directly (1):
- PHS1: involved in, IDA PMID:25431972; IEA

Genes annotated directly: involved in, IEA (9):
- AT4G29630 (Cytidine/deoxycytidylate deaminase family protein)
- AT5G42740 (Sugar isomerase (SIS) family protein)
- AT5G52190 (Sugar isomerase (SIS) family protein)
- AT5G66420 (TIM-barrel signal transduction protein)
- EPC1 (Nucleotide-diphospho-sugar transferases superfamily protein)
- GFAT (putative glucosamine-fructose-6-phosphate aminotransferase)
- HXK1 (hexokinase 1)
- PGI1 (phosphoglucose isomerase 1)
- SETH3 (Sugar isomerase (SIS) family protein)
